Organism: Mus musculus
Source: MSigDB 2026.2.Mm, WikiPathways

Members (19):
Akt1, Calca, Ddit4, Fbxo32, Fgf1, Hgf, Igf1, Mstn, Mtor, Myf5, Myod1, Myog, Rheb, Smad2, Smad3, Trim63, Tsc1, Tsc2, Vegfa

Gene list: WP_HYPOXIA_DEPENDENT_PROLIFERATION_OF_MYOBLASTS
Hypoxia dependent proliferation of myoblasts
Exact source: WP5024
